# Leukemia_Sanchez-Guijo08_22genes

Organism: Homo sapiens
Source: GeneSigDB
Tissue: Leukemia
Study organism: Human
Platform: affy_U133A
Source paper: PMID 18722011, SuppTable2b1

SuppTable2b Genes involved in transcription

Genes (21):
- CHD1 (chromodomain helicase DNA binding protein 1)
- DDX17 (DEAD-box helicase 17)
- DICER1 (dicer 1, ribonuclease III)
- DNAJC2 (DnaJ heat shock protein family (Hsp40) member C2)
- EIF2AK3 (eukaryotic translation initiation factor 2 alpha kinase 3)
- EXOSC9 (exosome component 9)
- FLII (FLII actin remodeling protein)
- HIF1A (hypoxia inducible factor 1 subunit alpha)
- HNRNPA1 (heterogeneous nuclear ribonucleoprotein A1)
- KLF9 (KLF transcription factor 9)
- MAFB (MAF bZIP transcription factor B)
- MAFF (MAF bZIP transcription factor F)
- NFKB2 (nuclear factor kappa B subunit 2)
- PHTF1 (putative homeodomain transcription factor 1)
- PPIG (peptidylprolyl isomerase G)
- REL (REL proto-oncogene, NF-kB subunit)
- RXRA (retinoid X receptor alpha)
- SNRPA1 (small nuclear ribonucleoprotein polypeptide A')
- SRSF10 (serine and arginine rich splicing factor 10)
- ZBTB43 (zinc finger and BTB domain containing 43)
- ZBTB5 (zinc finger and BTB domain containing 5)
